cellular response to osmotic stress
Homo sapiens, Harmonizome dataset GO Biological Process Annotations 2015

Any process that results in a change in state or activity of a cell (in terms of movement, secretion, enzyme production, gene expression, etc.) as a result of a stimulus indicating an increase or decrease in the concentration of solutes outside the organism or cell. (Gene Ontology, GO_0071470)

Link: http://amigo.geneontology.org/amigo/term/GO:0071470
Set type: biological process

Genes (22):
- ARHGEF2 (Rho/Rac guanine nucleotide exchange factor 2)
- PKD2 (polycystin 2, transient receptor potential cation channel)
- RELB (RELB proto-oncogene, NF-kB subunit)
- DDX3X (DEAD-box helicase 3 X-linked)
- SLC2A4 (solute carrier family 2 member 4)
- AQP1 (aquaporin 1 (Colton blood group))
- TRPV4 (transient receptor potential cation channel subfamily V member 4)
- SLC6A12 (solute carrier family 6 member 12)
- STK39 (serine/threonine kinase 39)
- YBX3 (Y-box binding protein 3)
- CAB39 (calcium binding protein 39)
- SCN2A (sodium voltage-gated channel alpha subunit 2)
- SLC12A6 (solute carrier family 12 member 6)
- OXSR1 (oxidative stress responsive kinase 1)
- SERPINB6 (serpin family B member 6)
- XRCC5 (X-ray repair cross complementing 5)
- EPO (erythropoietin)
- TSPO (translocator protein)
- MYLK (myosin light chain kinase)
- RCSD1 (RCSD domain containing 1)
- CAPN3 (calpain 3)
- XRCC6 (X-ray repair cross complementing 6)
